GO term: negative regulation of DNA strand resection involved in replication fork processing
Species: Bos taurus
Database: Gene Ontology annotations
Description: Any process that stops, prevents, or reduces the frequency, rate or extent of DNA strand resection involved in replication fork processing.
Identifier: GO:0110027
Parent terms: is a regulation of DNA strand resection involved in replication fork processing; is a negative regulation of DNA-templated DNA replication
Regulates: negatively regulates DNA strand resection involved in replication fork processing
Aspect: biological process
Evidence codes: ISS sequence or structural similarity

Genes annotated directly (1):
- DYNLL1 (dynein light chain LC8-type 1): involved in, ISS
